regulation of DNA methylation (GO:0044030)
Homo sapiens, miEAA, GO Annotations mature

microRNAs (3):
hsa-miR-29b-3p, hsa-miR-29c-3p, hsa-miR-29a-3p
